Organism: Caenorhabditis elegans
Source: Alliance of Genome Resources curated wild-type expression

Genes expressed here (3):
- eor-1 (C2H2-type domain-containing protein;Zinc finger protein): (L3 larva Ce, in situ reporter) PMID:22901814
- nphp-1 (Nephrocystin-1-like protein): (Nematoda Life Stage, in situ reporter) PMID:15659564
- nphp-4 (uncharacterized protein): (Nematoda Life Stage, in situ reporter) PMID:15659564

Further genes annotated to more specific terms (8):
- cho-1 (High-affinity choline transporter 1)
- cysl-1 (Cysteine synthase 1)
- egl-17 (uncharacterized protein)
- gar-3 (Muscarinic acetylcholine receptor gar-3)
- rig-6 (Contactin rig-6)
- unc-103 (Cyclic nucleotide-binding domain-containing protein;Potassium voltage-gated channel unc-103)
- unc-17 (Vesicular acetylcholine transporter unc-17)
- unc-7 (Innexin;Innexin unc-7)

Structure: cloacal ganglion
A pair of neuronal ganglia in the adult male tail, lying on either side of the proctodeum, but not found in the hermaphrodite.
Identifier: WBbt:0005348
Parent terms: is a ganglion
Child terms with annotated genes: PChR (1); PChL (1); PCCR (2); PCCL (2); PCBR (7); PCBL (7); PCAR (5); PCAL (5)
